Gene list: gestational diabetes
Species: Homo sapiens
Database: Harmonizome dataset DISEASES Text-mining Gene-Disease Association Evidence Scores
Set type: disease
Association: gene-disease associations from automated text-mining of biomedical literature
Measurement: association by text-mining

Genes (219):
INS, GLS2, PRG4, GGCT, LEP, RBP4, MTNR1B, NAMPT, CSH2, CSH1, GCK, RETN, TCF7L2, INSR, IRS1, SHBG, CDKAL1, CRP, GAD2, IGF2BP2, SLC29A1, SLC27A4, FSTL3, C18ORF21, TCF7,
GCG, SLC29A2, PAPPA, SH3BGRL2, LOXL2, VEPH1, ITGBL1, NADK, KCNJ11, HBA1, LYPD6, HBA2, CXCL9, HNF1A, SPTB, ITLN1, PPARG, ENHO, SERPINA12, HAND2, HKDC1, SLC7A1, FGF21, IGF1, EDF1,
GBX1, RARRES2, ADRB3, FTL, FTH1, LEPR, ALB, ADIPOR2, GIP, GAL, HTR2B, FABP4, IRS2, TNF, SMG8, SERPINE1, MGAM, SLC27A6, LPL, NOL9, OR10T2, PPAN, ZDHHC23, IL6, FTO,
GH1, HHEX, ABCG2, PTPRN, PTPN3, LAD1, TENT5C, ABCC8, SLC16A10, PSMC6, PIH2, ACP1, HLA-DQB1, GHRL, ELL, ADIPOR1, SUPT5H, DBNL, HNF4A, HECTD4, CAPN10, IAPP, MOB1A, PROC, SLC30A8,
SERPINH1, PAEP, IGF2, PRSS21, CHRFAM7A, SELE, KCNQ1, AKR1C4, ACOT7, IGFBP1, MPIG6B, LRBA, GGT1, INSIG1, SH3BP5, SAMD4B, INSM2, NOS3, LGI2, MEGF6, ICAM1, APOB, GPR183, SLURP1, KCNJ10,
WRAP73, UBE2E2, MIR222, HLA-DQB3, GDF1, SLC2A2, MED13L, PGF, PTPN12, LGI3, PTPRD, SLC2A1, APEH, ACAP3, GPX1, SDS, APOA1, VCAM1, ATAD3A, PLG, ATE1, VPREB1, NDUFS3, MAD2L2, MARCKSL1,
STARD3, GPX5, MTNR1A, GPX4, CPB2, HK1, RRS1, PSMB1, CYP3A7, KAT7, HTR1D, CBR3, LIPG, APLN, PLAA, CFC1, ARNT, THUMPD1, CAT, PER1, CATSPER1, OMA1, PYCR1, SERPINA6, PLAT,
PER2, SLC38A1, CLPB, SELENOW, PPY, PARL, TF, SOD2, GYS2, GOT2, SCD, GZMM, ADGRE1, SLC38A2, PTPN11, AFP, FOXC2, NEUROG3, NDUFV2, USP4, OR4F29, THAP3, DSPP, HLA-DRB1, NDUFS4,
ARSI, LIG3, DACT3, TPH1, TAP1, CYP27B1, FLT1, SLC25A16, CNOT2, HMX1, VDR, VPS13D, ANGPTL4, PNPLA2, CSN1S1, HBD, PRLR, ESR2, GGT2P
